GO term: dermatan 4-sulfotransferase activity
Species: Canis lupus familiaris
Database: Gene Ontology annotations
Description: Catalysis of the reaction: n 3'-phosphoadenylyl sulfate + dermatan = n adenosine 3',5'-bisphosphate + dermatan 4'-sulfate + n H+.
Identifier: GO:0001537
Parent terms: is a dermatan sulfotransferase activity
Aspect: molecular function
Evidence codes: IEA electronic annotation

Genes annotated directly: enables, IEA (4):
CHST9, CHST13, CHST8, CHST11
